# abnormal seminal vesicle epithelium morphology

Organism: Mus musculus
Source: Mouse Genome Informatics, Mammalian Phenotype annotations of single-gene genotypes

any structural anomaly of the pseudostratified columnar epithelium that lines the seminal vesicles and consists of tall, non-ciliated columnar cells and short, rounded basal cells that rest on the basal lamina; polarized columnar cells show features typical of secretory epithelium, including a well-developed Golgi complex, abundant rough endoplasmic reticulum, numerous mitochondria, and apical secretory vesicles; basal cells are the stem cells from which the columnar cells are derived

Genes whose perturbation gives this phenotype (4):
- Bhlha15 (basic helix-loop-helix family, member a15): Bhlha15<tm1Skz>/Bhlha15<tm1Skz> PMID:17901072
- Gdf7 (growth differentiation factor 7): Gdf7<tm1Kng>/Gdf7<tm1Kng> PMID:11356025
- Herc6 (hect domain and RLD 6): Herc6<tm1Kshim>/Herc6<tm1Kshim> PMID:25406959
- Serpine2 (serine (or cysteine) peptidase inhibitor, clade E, member 2): Serpine2<tm1Dmn>/Serpine2<tm1Dmn> PMID:11248026

Further genes annotated to more specific terms (1):
- Upk1a (uroplakin 1A)

Identifier: MP:0013899
Synonyms: abnormal gonecyst epithelium morphology; abnormal seminal gland epithelium morphology
Parent terms: is a abnormal seminal vesicle morphology
Child terms with annotated genes: seminal vesicle epithelium degeneration (2)
